# G alpha (12/13) signalling events

Organism: Homo sapiens
Source: miEAA, miRPathDB Reactome mature

microRNAs (7):
- hsa-miR-133a-5p
- hsa-miR-146a-5p
- hsa-miR-5089-3p
- hsa-miR-4632-3p
- hsa-miR-8074
- hsa-miR-144-5p
- hsa-miR-6816-3p
